# absent thyroid cartilage

Organism: Mus musculus
Source: Mouse Genome Informatics, Mammalian Phenotype annotations of single-gene genotypes

missing the largest of the laryngeal cartilages

Genes whose perturbation gives this phenotype (2):
- Bmp7 (bone morphogenetic protein 7): Bmp7<tm1.2Dgra>/Bmp7<tm1.2Dgra> PMID:19127565
- Satb2 (special AT-rich sequence binding protein 2): Satb2<tm1Rug>/Satb2<tm1Rug> PMID:16751105

Identifier: MP:0030868
Parent terms: is a abnormal thyroid cartilage morphology
